innate immune response
Bos taurus, Gene Ontology annotations

Innate immune responses are defense responses mediated by germline encoded components that directly recognize components of potential pathogens.

Identifier: GO:0045087
Synonyms: innate immunity; nonspecific immune response
Parent terms: is a immune response; is a defense response to symbiont
Child terms with annotated genes: complement activation, lectin pathway (11); innate immune response in mucosa (20); natural killer cell mediated immunity (28); natural killer cell activation involved in immune response (31); complement activation, alternative pathway (4); response to type I interferon (53); response to type II interferon (36); response to type III interferon (3); host-mediated suppression of symbiont invasion (14); antifungal innate immune response (11); antibacterial innate immune response (9); antiviral innate immune response (56); complement activation, GZMK pathway (9)
Aspect: biological process
Evidence codes: IBA biological aspect of ancestor; IEA electronic annotation; ISS sequence or structural similarity; NAS non-traceable author statement; TAS traceable author statement

Genes annotated directly (13):
- CYBA (cytochrome b-245 alpha chain): involved in, ISS; IBA; IEA
- CHGA (chromogranin A): involved in, NAS PMID:10753865; NAS PMID:15723172
- MSRB1 (methionine sulfoxide reductase B1): involved in, IEA; ISS
- IRF5 (interferon regulatory factor 5): involved in, IEA; ISS
- TIFA (TRAF interacting protein with forkhead associated domain): involved in, ISS; IBA
- BPIFA1 (BPI fold containing family A member 1): involved in, ISS; IBA; IEA
- MX1 (MX dynamin like GTPase 1): involved in, TAS PMID:22385204
- CYBB (cytochrome b-245 beta chain): involved in, ISS; IEA
- STING1 (stimulator of interferon response cGAMP interactor 1): involved in, IEA; ISS; IBA
- NOD2 (nucleotide binding oligomerization domain containing 2): involved in, ISS; IEA
- TTC4 (tetratricopeptide repeat domain 4): involved in, IEA; ISS
- PLD3 (phospholipase D family member 3): involved in, ISS; IEA
- RIPK2 (receptor interacting serine/threonine kinase 2): involved in, ISS; IBA; IEA

Genes annotated directly: involved in, IEA (57):
- DEFB122A (beta-defensin 122a)
- LOC100913176 (beta-defensin 127)
- INAVA (innate immunity activator)
- BPIFC (BPI fold containing family C)
- OTULIN (OTU deubiquitinase with linear linkage specificity)
- TRIM32 (tripartite motif containing 32)
- PYCARD (PYD and CARD domain containing)
- TBK1 (TANK binding kinase 1)
- IRF3 (interferon regulatory factor 3)
- CLEC4E (C-type lectin domain family 4 member E)
- TLR6 (toll like receptor 6)
- TRIM47 (tripartite motif containing 47)
- SKP2 (S-phase kinase associated protein 2)
- LOC526787
- TICAM1 (TIR domain containing adaptor molecule 1)
- DEFB108B (defensin beta 108B)
- TLR2 (toll like receptor 2)
- C2 (complement C2)
- DEFB114 (defensin beta 114)
- IFIH1 (interferon induced with helicase C domain 1)
- MFHAS1 (multifunctional ROCO family signaling regulator 1)
- TLR5 (toll like receptor 5)
- CSF1 (colony stimulating factor 1)
- TRIM27 (tripartite motif containing 27)
- TRIM14 (tripartite motif containing 14)
- LOC100296670 (beta-defensin 107A)
- TLR4 (toll like receptor 4)
- A0ABI0P3P8
- NQO1 (NAD(P)H quinone dehydrogenase 1)
- NLRC5 (NLR family CARD domain containing 5)
- TLR7 (toll like receptor 7)
- VNN1 (vanin 1)
- DEFB116 (defensin beta 116)
- DEFB119 (defensin beta 119)
- PGLYRP1 (peptidoglycan recognition protein 1)
- A0AAA9SGW7
- IRF7 (interferon regulatory factor 7)
- LOC100296624 (beta-defensin 105)
- RNASET2 (ribonuclease T2)
- TLR9 (toll like receptor 9)
- TRIM25 (tripartite motif containing 25)
- ALPK1 (alpha kinase 1)
- HERC5 (HECT and RLD domain containing E3 ubiquitin protein ligase 5)
- RIGI (RNA sensor RIG-I)
- TRIM8 (tripartite motif containing 8)
- CHADL (chondroadherin like)
- MBL2 (mannose binding lectin 2)
- SYK (spleen associated tyrosine kinase)
- DEFB113 (defensin beta 113)
- TRIM15 (tripartite motif containing 15)
- TRAF3 (TNF receptor associated factor 3)
- NLRP1 (NLR family pyrin domain containing 1)
- LOC112447870 (beta-defensin 43-like)
- TLR3 (toll like receptor 3)
- PLD4 (phospholipase D family member 4)
- LY96 (lymphocyte antigen 96)
- DEFB124 (defensin beta 124)

Genes annotated directly: involved in, IBA; IEA (12):
ADAM15, ANKRD17, APCS, CLEC5A, ISG15, LBP, LOC514978, PML, RNASE6, TRIM10, TRIM28, UBA7

Genes annotated directly: involved in, IBA (68):
A0A3Q1LTY4, A0A3Q1M8X6, ANG, ARHGEF40, BPI, BSPRY, CAMP, CATHL1, CATHL2, CATHL4, CATHL5, CATHL6, CLEC7A, E1B7I6, E1BKE6, ECSIT, FCER1G, G3MX02, G5E5K7, G8JKZ9, IFI47, IFNL3, LOC101902055, LOC112441453, LOC112441507,
LOC512548, LOC516599, LOC520034, LOC618737, LOC783267, LOC786377, LRRD1, MPTX1, MYD88, RARRES2, RNF135, RNF39, SHFL, TRAF6, TRIM13, TRIM17, TRIM21, TRIM35, TRIM38, TRIM39, TRIM4, TRIM41, TRIM44, TRIM5, TRIM50,
TRIM54, TRIM56, TRIM58, TRIM62, TRIM63, TRIM64, TRIM68, TRIM69, TRIM7, TRIM72, TRIML1, TRIML2, WFDC10A, WFDC10B, WFDC15B, WFDC18, WFDC3, WFDC5

Genes annotated directly: involved in, IEA; IBA (8):
A0A3Q1LMI6, A0A3Q1LUH5, A0A3Q1LVU4, DEFB121, DEFB122, DEFB123, IRAK1, PTX3

Genes annotated directly: involved in, ISS (6):
- CLEC6A (C-type lectin domain containing 6A)
- CYBC1 (cytochrome b-245 chaperone 1)
- CYLD (CYLD lysine 63 deubiquitinase)
- GARIN5A (golgi associated RAB2 interactor 5A)
- IFI6 (interferon alpha inducible protein 6)
- POLR3A (RNA polymerase III subunit A)

Shown not to apply (1):
- NRROS (negative regulator of reactive oxygen species): involved in, ISS

Further genes annotated to more specific terms (184):
A0A3Q1LPD3 A0A3Q1M3R3 A0A3Q1M914 A0A3Q1MA43 A0A3Q1NAG4 AIF1 AKAP1 APOA4 ARL8B ATAD3A BPIFB1 C3 C4A C5 C6 C7 C8A C9 CAMK2A CARD9 CCL2 CCL5 CD200 CD226 CD244
CD74 CEBPG CFB CFD CLDN2 CLEC4A CLEC4D COLEC11 CORO1A CX3CR1 CXCL10 CXCL16 CYP27B1 DAPK1 DHX15 DHX16 DUOX1 DUS2 EIF2AK2 EPRS1 F1MJU1 FCN1 G3MWH4 G3N080 G3N0F3
G3N2K2 G3X7K3 GAPDH GBP1 GRB2 GSN GZMK H2AC12 H2BC11 H2BC12 H2BC15 H2BC26 HCST IFIT2 IFIT3 IFN-TAU IFN-tau-c1 IFNAA IFNAB IFNAC IFNAD IFNAG IFNAH IFNAR1 IFNAR2
IFNB1 IFNB2 IFNB3 IFNE IFNG IFNGR1 IFNK IFNT2 IFNT3 IFNW1 IKBKE IL12RB1 IL23R INFAF IRF1 IRF8 KAT2A KIF5B KLRC1 KLRD1 KRT1 LOC100139670 LOC100336795 LOC100848575 LOC101905403
LOC107131333 LOC112441484 LOC112444847 LOC112445660 LOC112447878 LOC112448555 LOC132342100 LOC132345931 LOC513659 LOC513869 LOC523244 LOC523509 LOC618947 LOC781948 LOC783508 LOC783912 LOC784525 LTF LYST MARCHF2 MASP1 MASP2 MBL1 MID2 MPEG1
MYO1F NECTIN2 NFKBIZ NKG2C NKG7 NMB NMBR OAS1X OAS1Y OAS2 OASL OTUD4 P07348 P62808 PBLD PDE12 PIK3CB PIM1 PLA2G1B PLCG2 PLEKHM2 RASGRP4 RELA RNASE2 ROMO1
RPL13A RPS6KB1 SENP7 SERINC3 SETD2 SFTPD SHMT2 SIN3A SMARCA5 SMPD1 SNCA STAT1 STAT2 SYNCRIP TFEB TMEFF1 TMEM120A TRIM11 TRIM26 TRIM59 TRIM6 TRIM65 TYK2 UAP1 UBD
UBL7 ULBP13 ULBP17 ULBP21 UMOD USP20 VAV1 WNT5A ZDHHC1
